Gene list: atrial cardiac muscle cell differentiation (GO:0055011)
Species: Danio rerio
Database: FishEnrichr library GO Biological Process GeneRIF Predicted zscore
Set type: genes predicted for the term from their co-expression with genes already linked to it

Genes (77):
actc2 actn2b alcama aqp8a.1 avpr1aa bmp10 cap2 cdh2 cdh5 cdon cdx4 dtnba dusp6 ednraa efnb2b ephb4b fgf3 foxc1a fzd7a gapdh gas6 gata4 gata5 gata6 heg1
hgfa hspb11 hspb7 inppl1a ism1 itga5 jam3b kcnh6a lamb1a ldb3a lrrc39 mcamb mef2ca meox1 mical2a msrb3 mustn1b myf5 myh10 myo18ab nkx2-5 notch1b nppa nppb plod1a
popdc1 popdc2 ppp2r3a qkia rbm24a rnf207b rock2a selenon smad1 smyd1b tbx20 tbx5a tgfb2 tgfb3 tmem88a tnnt2a tpm4a trim63a trpv4 unc45b uqcrb vclb wnt2bb wnt5b wwtr1
yap1 zeb1b
